proximal neuron projection
Sus scrofa, Gene Ontology annotations

The portion of an axon or dendrite that is close to the neuronal cell body.

Identifier: GO:1990769
Parent terms: is a neuron projection
Aspect: cellular component
Evidence codes: IEA electronic annotation

Genes annotated directly (3):
- MAP2 (microtubule associated protein 2): located in, IEA
- TRIM46 (tripartite motif containing 46): located in, IEA
- SYT5 (synaptotagmin 5): located in, IEA
